GO term: deoxyinosine catabolic process
Species: Saccharomyces cerevisiae S288C
Database: Gene Ontology annotations
Description: The chemical reactions and pathways resulting in the breakdown of deoxyinosine, hypoxanthine deoxyriboside.
Identifier: GO:0006149
Synonyms: deoxyinosine breakdown; deoxyinosine catabolism; deoxyinosine degradation
Parent terms: is a deoxyinosine metabolic process; is a 2'-deoxyribonucleoside catabolic process; is a purine deoxyribonucleoside catabolic process
Aspect: biological process
Evidence codes: IBA biological aspect of ancestor

Genes annotated directly (1):
- PNP1 (purine-nucleoside phosphorylase): involved in, IBA
